# atrial heart septal defect 4

Organism: Xenopus tropicalis
Source: Alliance of Genome Resources disease annotations
Evidence codes: IEA electronic annotation

An atrial heart septal defect type 4 that has material basis in mutation in the TBX20 gene.

Associated genes (1):
- tbx20 (T-box 20): implicated via orthology, IEA based on TBX20 (Hsa)

Identifier: DOID:0110109
Synonyms: ASD4; atrial septal defect 4; TBX20-related condition; TBX20-RELATED DISORDER
Parent terms: is a atrial heart septal defect; is a genetic disease
